Organism: Saccharomyces cerevisiae S288C
Source: Alliance of Genome Resources disease annotations
Evidence codes: IEA electronic annotation

Associated genes (3):
- DGA1 (diacylglycerol O-acyltransferase): implicated via orthology, IEA based on Awat2 (Mmu)
- SOD1 (superoxide dismutase SOD1): implicated via orthology, IEA based on Sod1 (Mmu)
- AQY1 (Aqy1p): implicated via orthology, IEA based on Aqp5 (Mmu)

Further genes annotated to more specific terms (3):
- BCK1 (mitogen-activated protein kinase kinase kinase BCK1)
- HMX1 (Hmx1p)
- PTP1 (tyrosine protein phosphatase PTP1)

Disease: dry eye syndrome
A lacrimal apparatus disease that is characterized by persistent irritation or burning of the coreneal surface.
Identifier: DOID:10140
Synonyms: dry eye disease; dry eye syndromes; tear film insufficiency
Parent terms: is a lacrimal apparatus disease
Child terms with annotated genes: Sjogren's syndrome (3)
